Organism: Homo sapiens
Source: PanelApp Australia gene panels (green: diagnostic grade; amber: borderline; red: low evidence)

Genes on the panel (16):
- CD151 (CD151 molecule (Raph blood group)): red, (biallelic; Nephropathy with pretibial epidermolysis bullosa and deafness, MIM#609057) PMID:15265795 PMID:29138120
- CFH (complement factor H): red, (both monoallelic and biallelic; Complement factor H deficiency, MIM#609814)
- CFHR5 (complement factor H related 5): red, (monoallelic; Nephropathy due to CFHR5 deficiency, MIM#614809) PMID:30844074 PMID:30197990
- CLCN5 (Cl-/H+ antiporter 5): red, (unknown)
- COL4A1 (collagen type IV alpha 1 chain): green, (monoallelic; Angiopathy, hereditary, with nephropathy, aneurysms, and muscle cramps, MIM#611773)
- COL4A2 (collagen type IV alpha 2 chain): red, (monoallelic; Brain small vessel disease 2, MIM#614483)
- COL4A3 (collagen type IV alpha 3 chain): green, (both monoallelic and biallelic; Alport syndrome 2, autosomal recessive, MIM# 203780; Alport syndrome 3, autosomal dominant, MIM# 104200)
- COL4A4 (collagen type IV alpha 4 chain): green, (both monoallelic and biallelic (but biallelic mutations cause a more severe disease form); Alport syndrome 2, autosomal recessive, 203780; Thin basement membrane nephropathy (TBMN), AD) PMID:17942953 PMID:24052634
- COL4A5 (collagen type IV alpha 5 chain): green, (x-linked; Alport syndrome 1, X-linked, MIM# 301050)
- CUBN (cubilin): red, (unknown)
- FN1 (fibronectin 1): red, (unknown)
- GALNT14 (polypeptide N-acetylgalactosaminyltransferase 14): red, (monoallelic; IgA Nephropathy, susceptibility to, MONDO:0100555, GALNT14-related) PMID:40153534
- LMX1B (LIM homeobox transcription factor 1 beta): red, (unknown)
- MYH9 (myosin heavy chain 9): green, (monoallelic; Macrothrombocytopenia and granulocyte inclusions with or without nephritis or sensorineural hearing loss, MIM# 155100)
- NPHS2 (NPHS2 stomatin family member, podocin): red, (unknown)
- OCRL (OCRL inositol polyphosphate-5-phosphatase): red, (unknown)

Panel: Haematuria_Alport
This panels is intended for use in individuals presenting predominantly with haematuria and/or other features strongly suggestive of Alport syndrome. MBS funding is available for testing of the COL4A3, COL4A4 and COL4A5 genes. Where the clinical presentation is less specific but still strongly suggestive of monogenic glomerular disease, please consider using the broader Renal Glomerular Disease panel. This is a consensus panel used by the KidGen Collaborative, VCGS and RMH. 09/01/2020: This panel has been compared with the Genomics England PanelApp Haematuria panel; no discrepancies were identified.
Parent terms: is a Renal and urinary tract disorders
